Organism: Homo sapiens
Source: Harmonizome dataset HMDB Metabolites of Enzymes
Set type: metabolite
Association: protein-metabolite associations by manual literature curation
Measurement: association by literature curation

Genes (34):
- PNLIP (pancreatic lipase)
- CETP (cholesteryl ester transfer protein)
- CEL (carboxyl ester lipase)
- PNLIPRP1 (pancreatic lipase related protein 1)
- APOA1 (apolipoprotein A1)
- PNPLA4 (patatin like domain 4, phospholipase and triacylglycerol lipase)
- PNLIPRP2 (pancreatic lipase related protein 2 (gene/pseudogene))
- P4HB (prolyl 4-hydroxylase subunit beta)
- LIPF (lipase F, gastric type)
- CPT1B (carnitine palmitoyltransferase 1B)
- APOA5 (apolipoprotein A5)
- LPL (lipoprotein lipase)
- DGAT2 (diacylglycerol O-acyltransferase 2)
- PLB1 (phospholipase B1)
- CPT2 (carnitine palmitoyltransferase 2)
- APOC3 (apolipoprotein C3)
- MGLL (monoglyceride lipase)
- APOA4 (apolipoprotein A4)
- LIPC (lipase C, hepatic type)
- CD36 (CD36 molecule (CD36 blood group))
- DGAT1 (diacylglycerol O-acyltransferase 1)
- MOGAT2 (monoacylglycerol O-acyltransferase 2)
- MOGAT3 (monoacylglycerol O-acyltransferase 3)
- LIPG (lipase G, endothelial type)
- LIPE (lipase E, hormone sensitive type)
- CPT1A (carnitine palmitoyltransferase 1A)
- MOGAT1 (monoacylglycerol O-acyltransferase 1)
- LIPA (lipase A, lysosomal acid type)
- APOE (apolipoprotein E)
- SLC27A1 (solute carrier family 27 member 1)
- CES1 (carboxylesterase 1)
- APOB (apolipoprotein B)
- MTTP (microsomal triglyceride transfer protein)
- PNPLA3 (patatin like domain 3, 1-acylglycerol-3-phosphate O-acyltransferase)

Set: TG(18:3(6Z,9Z,12Z)/18:1(11Z)/20:3n6)
Link: http://www.hmdb.ca/metabolites/HMDB52973
